# Acetylation

Organism: Rattus norvegicus
Source: Reactome, Enrichment Map gene sets
Note: members projected from human orthologs

Genes (3):
Nat1 Nat2 Nat3

Identifier: 10184453
